neurotransmitter transport (GO:0006836)
Drosophila melanogaster, FlyEnrichr library GO Biological Process 2018

Set type: genes annotated to a Gene Ontology biological process

Genes (24):
- bdg (bedraggled)
- blot (bloated tubules)
- CarT (Carcinine transporter)
- CG10804 (uncharacterized protein)
- CG13793 (uncharacterized protein)
- CG13794 (uncharacterized protein)
- CG13795 (uncharacterized protein)
- CG13796 (uncharacterized protein)
- CG15279 (uncharacterized protein)
- CG1698 (uncharacterized protein)
- CG31904 (uncharacterized protein)
- CG33296 (uncharacterized protein)
- CG43066 (uncharacterized protein)
- CG4476 (uncharacterized protein)
- CG8850 (uncharacterized protein)
- GlyT (Glycine transporter)
- ine (inebriated)
- List (Lithium-inducible SLC6 transporter)
- NAAT1 (Nutrient Amino Acid Transporter 1)
- Ntl (Neurotransmitter transporter-like)
- prt (portabella)
- VGAT (Vesicular GABA Transporter)
- VGlut (Vesicular glutamate transporter)
- Vmat (Vesicular monoamine transporter)
